GO term: purine-rich negative regulatory element binding
Species: Xenopus tropicalis
Database: Gene Ontology annotations
Description: Binding to a 30-bp purine-rich negative regulatory element; the best characterized such element is found in the first intronic region of the rat cardiac alpha-myosin heavy chain gene, and contains two palindromic high-affinity Ets-binding sites (CTTCCCTGGAAG). The presence of this element restricts expression of the gene containing it to cardiac myocytes.
Identifier: GO:0032422
Parent terms: is a transcription cis-regulatory region binding
Aspect: molecular function
Evidence codes: IBA biological aspect of ancestor; IEA electronic annotation

Genes annotated directly (3):
- pura (purine-rich element binding protein A): enables, IEA; IBA
- purb (purine-rich element binding protein B): enables, IEA; IBA
- purg (purine-rich element binding protein G): enables, IBA
